Compound: NSC-637722
Species: Homo sapiens
Database: Probes & Drugs

Targets (22):
- AMPC: biochemical pActivity 6.25
- APAF1 (apoptotic peptidase activating factor 1): biochemical pActivity 5.65
- ATM (ATM serine/threonine kinase): biochemical pActivity 4.45
- BLM (BLM RecQ like helicase): biochemical pActivity 4.45
- CASP3 (caspase 3): biochemical pActivity 4.73
- DNAB: biochemical pActivity 5.74
- FBXO3 (F-box protein 3): biochemical pActivity 5.35
- HTT (huntingtin): biochemical pActivity 5.35
- KMT2A (lysine methyltransferase 2A): biochemical pActivity 4.9
- L3MBTL1 (L3MBTL histone methyl-lysine binding protein 1): biochemical pActivity 5.3
- LMNA (lamin A/C): biochemical pActivity 4.45
- MAPT (microtubule associated protein tau): biochemical pActivity 4.9
- MEN1 (menin 1): biochemical pActivity 4.9
- NPSR1 (neuropeptide S receptor 1): biochemical pActivity 5.0
- RAD51 (RAD51 recombinase): biochemical pActivity 6.14
- RORC (RAR related orphan receptor C): biochemical pActivity 4.95
- SAE1 (SUMO1 activating enzyme subunit 1): biochemical pActivity 5.26
- SENP6 (SUMO specific peptidase 6): biochemical pActivity 5.24
- SENP7 (SUMO specific peptidase 7): biochemical pActivity 4.91
- SENP8 (SUMO peptidase family member, NEDD8 specific): biochemical pActivity 5.03
- SKA: biochemical pActivity 5.61
- UBA2 (ubiquitin like modifier activating enzyme 2): biochemical pActivity 5.26
